# sarcoglycan complex

Organism: Canis lupus familiaris
Source: Gene Ontology annotations
Aspect: cellular component
Evidence codes: IBA biological aspect of ancestor; IEA electronic annotation

A protein complex formed of four sarcoglycans plus sarcospan; there are six known sarcoglycans: alpha-, beta-, gamma-, delta-, epsilon- and zeta-sarcoglycan; all are N-glycosylated single-pass transmembrane proteins. The sarcoglycan-sarcospan complex is a subcomplex of the dystrophin glycoprotein complex, and is fixed to the dystrophin axis by a lateral association with the dystroglycan complex.

Genes annotated directly (1):
- SGCA (sarcoglycan alpha): part of, IEA

Genes annotated directly: part of, IEA; IBA (5):
SGCB, SGCD, SGCE, SGCG, SGCZ

Identifier: GO:0016012
Synonyms: sarcoglycan-sarcospan complex
Parent terms: is a plasma membrane protein complex; part of dystroglycan complex
